Disease: albinism
Species: Homo sapiens
Database: GenCC gene-disease validity submissions
Identifier: MONDO:0043209

Genes (1):
- TPCN2 (two pore segment channel 2): limited (autosomal dominant, Ambry Genetics)
